Gene list: positive regulation of programmed cell death (GO:0043068)
Species: Caenorhabditis elegans
Database: WormEnrichr library GO Biological Process AutoRIF
Set type: genes linked to the term through PubMed papers that mention both

Genes (14):
ced-3 ced-4 ced-9 dyn-1 egl-1 lgg-1 lst-4 pha-4 rab-5 sbp-1 tbx-38 unc-38 vps-34 wee-1.3
